Term: systemic scleroderma
Species: Homo sapiens
Database: DISEASES (Jensen lab), knowledge channel; confidence from 1 to 5
Description: A scleroderma that is characterized by fibrosis (or hardening) of the skin and major organs, as well as vascular alterations, and autoantibodies.
Identifier: DOID:418
Synonyms: progressive scleroderma; progressive systemic sclerosis; scleroderma syndrome; systemic sclerosis
Parent terms: is a scleroderma

Genes annotated directly: confidence 5, MedlinePlus (6):
- BANK1 (B cell scaffold protein with ankyrin repeats 1)
- BLK (BLK proto-oncogene, Src family tyrosine kinase)
- IRF5 (interferon regulatory factor 5)
- PTPN22 (protein tyrosine phosphatase non-receptor type 22)
- STAT4 (signal transducer and activator of transcription 4)
- TNFSF4 (TNF superfamily member 4)
